Organism: Homo sapiens
Source: Enrichr library Rummagene signatures
Set type: gene sets mined from supplementary tables of open-access papers
Resource: https://rummagene.com/

Labelled down (177):
ABCA13, ADAMTS13, ADGRB3, AGBL2, AGT, AICDA, AIFM3, AKAP14, ALPK2, ANKRD42, ASB14, ASB2, ATP12A, BAIAP2L2, BEGAIN, BEST3, BPIFB3, BRINP2, BRINP3, C1QTNF6, CA13, CA7, CACNA2D4, CAV3, CCDC60,
CCNI, CDH22, CEMIP, CHRNB4, CLTRN, COL17A1, CORIN, CORO2A, CPEB2, CREB3L3, CRYBA4, CRYBB1, CTTNBP2NL, DAZ1, DAZ2, DAZ3, DAZ4, DAZL, DLX1, DMGDH, DNAH9, DNAJC6, DRD3, EFHB, ELAVL4,
EPN3, F7, FAM162B, FBXO40, FCER2, FGF1, FGF16, FHAD1, FMNL1, FMO3, FRMPD1, FSD2, GABRR2, GABRR3, GADL1, GALNT9, GDF5, GFRAL, GNG13, GOLGA7B, GPC3, GPD1, GPR119, GPR12, GPR158,
GPR20, HCK, HCN2, HEG1, HHATL, HMX1, HRH3, HS3ST5, IL1RAPL1, ITIH2, KCNH7, KLHL40, LAMB2, LOX, LPAR3, LRFN5, LRRC17, MAEL, MAT1A, MECOM, MEP1B, MLANA, MLLT11, MOB3C, MYOD1,
MYOM3, MYT1, NEFH, NEFM, NOL4, NOS1, NR2E3, NRG1, NRG2, NRIP3, NYAP2, OPRL1, PADI3, PCARE, PHC3, PIGR, PJVK, PKD1L3, PLCD4, PLCXD1, PLEKHG5, PNPLA2, POPDC2, POU4F3, PPFIA4,
PPP1R1C, PPP2R2C, PROK2, PTPRR, RAG2, RELL2, RERG, RGS3, RGSL1, RRAD, RXFP1, RYR2, SFRP5, SHOX2, SKAP1, SLAIN1, SLC22A7, SLC26A6, SNCA, SPIRE2, SPNS3, SRMS, SRRM3, SSC4D, SSTR3,
ST18, STMN3, SYT10, SYT4, TAGLN3, TFPI2, TIE1, TLR4, TMED8, TMEM8B, TNFRSF1B, TNNT3, TRAPPC3L, TRPM2, TRPM8, TRPV3, TSPAN1, TTN, UNC5B, USH1G, VSX1, VWA3B, WDFY4, WFIKKN2, XRRA1,
ZAP70, ZNF536

Set: PMC5728719-elife-28415-fig2-data1.xlsx-13 Trailer V 15 Trailer DE dn-Name
Study: PMC5728719
